# deoxyribonucleoside triphosphate metabolic process

Organism: Homo sapiens
Source: Harmonizome dataset GO Biological Process Annotations
Set type: biological process
Association: gene-biological process associations from curated gene annotations
Measurement: association by literature curation

The chemical reactions and pathways involving a deoxyribonucleoside triphosphate, a compound consisting of a nucleobase linked to a deoxyribose sugar esterified with triphosphate on the sugar. (Gene Ontology, GO_0009200)

Genes (18):
ADK NUDT16 NUDT1 AK2 NUDT15 CMPK2 GUK1 OGA DUT TYMS DGUOK ADA DTYMK AK9 SAMHD1 RRM2B TBPL1 ITPA

Link: http://amigo.geneontology.org/amigo/term/GO:0009200
